Organism: Schizosaccharomyces pombe
Source: PomBase single-locus phenotype annotations
Further genes annotated only to more specific terms: 461

Genes whose perturbation gives this phenotype (55):
- alp16 (gamma tubulin complex GCP6 subunit Alp16): alp16delta (deletion, microscopy) PMID:15800064
- ams2 (GATA-type transcription factor Ams2): ams2::ura4 (disruption, Null, microscopy) PMID:12535531
- ank1 (ankyrin repeat-containing protein): ank1+ (wild_type, Overexpression, microscopy) PMID:37531259
- arf6 (ADP-ribosylation factor-like protein Arf6): arf6delta (deletion, microscopy) PMID:19431238; arf6delta (deletion, microscopy) PMID:21107719; arf6delta (deletion, microscopy) PMID:18060866
- bis1 (splicing factor Bis1): bis1delta (deletion, microscopy) PMID:11751918
- bud6 (actin-interacting protein 3): bud6delta (deletion, microscopy) PMID:18060866
- cdc25 (protein tyrosine phosphatase Cdc25): cdc25-13A (amino_acid_mutation, Not assayed or wild type, microscopy) PMID:22665807
- cfr1 (CHS5-like protein Cfr1): cfr1-deltaCT (partial_amino_acid_deletion, Not assayed or wild type, microscopy) PMID:21113731; cfr1delta (deletion, microscopy) PMID:27974503
- cgs1 (cAMP-dependent protein kinase regulatory subunit Cgs1): cgs1delta (deletion, microscopy) PMID:36112198; cgs1delta (deletion, microscopy) PMID:38598031
- cki3 (serine/threonine protein kinase (CK1 family) Cki3): cki3-K44R (amino_acid_mutation, Not assayed or wild type, Western blot assay) PMID:26525038
- css1 (inositol phosphosphingolipid phospholipase C Css1): css1-3 (amino_acid_mutation, Knockdown, microscopy) PMID:37792890
- cut12 (protein Cut12): cut12.s11 (amino_acid_mutation, Not assayed or wild type, microscopy) PMID:11683390
- cut8 (nuclear proteasome tethering factor Cut8): cut8(1-217) (partial_amino_acid_deletion, Not assayed or wild type, microscopy) PMID:21976488; cut8(1-202) (partial_amino_acid_deletion, Not assayed or wild type, microscopy) PMID:21976488
- dbl2 (DNA recombination protein Dbl2): dbl2delta (deletion, microscopy) PMID:40594858
- dcr1 (dicer): dcr1delta (deletion, microscopy) PMID:39786922
- ecl1 (extender of chronological lifespan protein Ecl1): ecl1-T7D (amino_acid_mutation, Overexpression, microscopy) PMID:39910760; ecl1-S22D (amino_acid_mutation, Overexpression, microscopy) PMID:39910760
- emp46 (lectin family glycoprotein receptor): emp43-CC3delta (partial_amino_acid_deletion, Not assayed or wild type, microscopy) PMID:41203586; emp43-CC2delta (partial_amino_acid_deletion, Not assayed or wild type, microscopy) PMID:41203586
- end4 (clathrin adaptor End4): end4delta (deletion, microscopy) PMID:22891673
- for3 (formin For3): for3delta (deletion, microscopy) PMID:18060866; for3delta (deletion, microscopy) PMID:22891673
- gef1 (RhoGEF for Cdc42 (Gef1)): gef1-EANA (amino_acid_mutation, Not assayed or wild type, cell growth assay) PMID:29930085
- gfh1 (gamma tubulin complex GCP4 subunit Gfh1): gfh1delta (deletion, microscopy) PMID:15800064
- gga22 (adaptin): gga22delta (deletion, microscopy) PMID:31341193
- gpt1 (UDP-glucose--glycoprotein glucosyltransferase Gpt1): gpt1delta (deletion, microscopy) PMID:9860839
- ish1 (nuclear envelope Ish domain protein Ish1): ish1delta (deletion, microscopy) PMID:11751918
- mac1 (protein Mac1): mac1delta (deletion, microscopy) PMID:12206652
- mid1 (anillin-related medial ring protein Mid1): mid1-(1-100)-(401-800) (partial_amino_acid_deletion, Not assayed or wild type, microscopy) PMID:22427686; mid1-(41-920) (partial_amino_acid_deletion, Not assayed or wild type, microscopy) PMID:22427686; mid1-(1-580) (partial_amino_acid_deletion, Overexpression, microscopy) PMID:22427686
- mto1 (gamma tubulin complex linker Mto1): mto1-334 (partial_amino_acid_deletion, Not assayed or wild type, microscopy) PMID:19001497
- myo52 (myosin type V): myo52delta (deletion, microscopy) PMID:22891673; myo52-1320-1516 (partial_amino_acid_deletion, Not assayed or wild type, microscopy) PMID:16421926
- ndc80 (protein Ndc80): ndc80-AK01 (amino_acid_mutation, Not assayed or wild type, microscopy) PMID:26900649
- nup85 (nucleoporin Nup85): ptr5-1 (amino_acid_mutation, Other) PMID:22240020
- pik1 (1-phosphatidylinositol 4-kinase Pik1): pik1-11 (amino_acid_mutation, Not assayed or wild type, microscopy) PMID:37815455
- pka1 (cAMP-dependent protein kinase catalytic subunit Pka1): pka1delta (deletion, microscopy) PMID:37052630; pka1delta (deletion, microscopy) PMID:41984257; pka1delta (deletion, microscopy) PMID:34086083
- pkd2 (plasma membrane TRP-like calcium ion channel Pkd2): pkd2deltaC577 (partial_amino_acid_deletion, Not assayed or wild type, microscopy) PMID:37723847; pkd2deltaN170 (partial_amino_acid_deletion, Not assayed or wild type, microscopy) PMID:37723847; pkd2-TM (partial_amino_acid_deletion, Overexpression, microscopy) PMID:37723847
- plb1 (lysophospholipase 1): plb1delta (deletion, microscopy) PMID:36112198
- pom1 (DYRK family cell polarity protein kinase Pom1): pom1delta (deletion, microscopy) PMID:25720772
- pps1 (CDP-diacylglycerol-serine O-phosphatidyltransferase Pps1): pps1delta (deletion, microscopy) PMID:38598031
- psk1 (serine/threonine protein kinase S6K family Psk1): psk1delta (deletion, microscopy) PMID:26152587
- rga4 (Rho-type GTPase-activating protein Rga4): rga4delta (deletion, microscopy) PMID:21849474
- rga7 (Rho-type GTPase-activating protein Rga7): rga7delta475-499 (partial_amino_acid_deletion, Not assayed or wild type, microscopy) PMID:25720772
- rho2 (Rho family GTPase Rho2): rho2delta (deletion, microscopy) PMID:27385337
- rho4 (Rho family GTPase Rho4): rho4delta (deletion, microscopy) PMID:25724972
- rng10 (protein Rng10): rng10(751-1038) (partial_amino_acid_deletion, Not assayed or wild type, microscopy) PMID:27385337; rng10(1-200) (partial_amino_acid_deletion, Not assayed or wild type, microscopy) PMID:27385337
- rst2 (DNA-binding transcription factor, glucose starvation sensing, Rst2): rst2delta (deletion, microscopy) PMID:34086083
- scd1 (RhoGEF Scd1): scd1delta (deletion, microscopy) PMID:21849474
- scd2 (Cdc42 GTPase complex scaffold subunit Scd2): scd2delta (deletion, microscopy) PMID:21849474
- sds21 (serine/threonine protein phosphatase PP1 catalytic subunit Sds21): sds21delta (deletion, microscopy) PMID:17895368
- sec3 (exocyst complex subunit Sec3): sec3-913 (amino_acid_mutation, Not assayed or wild type, microscopy) PMID:22891673
- sec8 (exocyst complex subunit Exo4): sec8-1 (partial_amino_acid_deletion, Not assayed or wild type, microscopy) PMID:27082518; sec8-1 (partial_amino_acid_deletion, Not assayed or wild type, microscopy) PMID:22891673
- sid2 (serine/threonine protein kinase (NDR family) Sid2): sid2-250 (amino_acid_mutation, Not assayed or wild type, microscopy) PMID:11448769
- syt22 (guanyl-nucleotide exchange factor): syt22delta (deletion, microscopy) PMID:19431238; syt22delta (deletion, microscopy) PMID:21107719
- tea3 (cell end marker Tea3): tea3delta (deletion, microscopy) PMID:12007420; tea3delta (deletion, microscopy) PMID:18060866
- tea4 (tip elongation aberrant protein Tea4): tea4delta (deletion, microscopy) PMID:18060866
- trs120 (TRAPP complex subunit Trs120): trs120delta (deletion, microscopy) PMID:27082518
- tsc2 (Rheb GAP, tuberin Tsc2): tsc2delta (deletion, microscopy) PMID:23934889
- wsp1 (actin assembly factor): wsp1-delta3 (unknown, Not assayed or wild type, microscopy) PMID:22891673

Phenotype: normal protein localization during vegetative growth
A cellular process phenotype observed in the vegetative growth phase of the life cycle in which cellular protein localization is normal (i.e. indistinguishable from wild type).
Identifier: FYPO:0000644
Synonyms: normal cellular protein localization during vegetative growth; normal protein localisation during vegetative growth
Parent terms: is a normal cellular process during vegetative growth; is a localization phenotype during vegetative growth; is a normal protein localization
Child terms with annotated genes: normal protein localization to actin cortical patch (11); normal nuclear pore localization (8); normal protein localization to nucleus during vegetative growth (88); normal protein localization to cell cortex during vegetative growth (8); normal protein localization to chromatin during vegetative growth (101); normal protein localization to cell tip during vegetative growth (47); normal protein localization to eisosome filament (1); normal protein localization to cytoplasm (19); normal protein localization to Golgi apparatus (8); normal maintenance of protein localization to heterochromatin at centromere outer repeat (1); normal protein localization to cell division site (46); normal protein localization to double-strand break site (15); normal protein localization to medial cortex during vegetative growth (21); normal protein localization to actomyosin contractile ring (41); normal protein localization to nuclear periphery (5); normal protein localization to centromere during vegetative growth (53); normal protein localization to chromatin rDNA (8); normal protein localization to plasma membrane (30); normal protein localization to telomere during vegetative growth (19); normal protein localization to kinetochore during vegetative growth (42); normal protein localization to nucleolus (4); normal protein localization to medial cortical node (20); normal protein localization to cytoskeleton during vegetative growth (8); normal protein localization to mitotic spindle pole body during interphase (4); normal protein localization to growing cell tip (5); normal protein localization to new mitotic spindle pole body (3); normal protein localization to septin ring (8); normal protein localization to septum (10); normal protein localization to actin cytoskeleton during vegetative growth (2); normal protein localization to subtelomeric heterochromatin (17); normal protein localization to Golgi membrane (2); normal protein localization to mitochondrion (7); normal protein localization during mitosis (19); normal protein localization to mitotic spindle midzone (10); normal protein localization to endosome (3); normal intracellular protein transport during vegetative growth (30); normal protein localization to cell periphery (5); normal protein localization to eMTOC (2); normal protein localization to iMTOC (1); normal protein localization to mitotic spindle pole body during mitosis (19); normal protein localization to interphase microtubule (7); normal protein localization to P-bodies (3); normal duration of protein localization to cell division site (1); normal onset of protein localization to cell division site (9); normal protein localization to nuclear exosome focus during vegetative growth (3); normal protein localization to nuclear body (1); normal protein localization to actin cable (1); normal protein localization via NVT pathway (8); normal protein localization to endoplasmic reticulum during vegetative growth (8); normal gamma-tubulin complex localization to mitotic spindle pole body (1); normal protein localization to Cdr2 medial cortical node complex (2); normal protein exit from Cdr2 medial cortical node complex during cellular response to osmotic stress (1); normal protein localization to cell cortex of cell tip (14); normal dynamic protein localization pattern (5); normal protein localization to medial cortex septin ring during vegetative growth (3); normal protein localization to vacuole (24); normal protein localization to old growing cell tip (2); normal protein localization to non-growing cell tip (1); normal protein localization to endoplasmic reticulum-plasma membrane contact site (2); normal protein localization to late endosome (3)
